zinc:proton antiporter activity
Danio rerio, Gene Ontology annotations

Enables the transfer of zinc from one side of a membrane to the other according to the reaction: H+(out) + Zn2+(in) = H+(in) + Zn2+(out).

Identifier: GO:0140826
Parent terms: is a zinc ion transmembrane transporter activity; is a metal cation:proton antiporter activity
Aspect: molecular function
Evidence codes: ISS sequence or structural similarity

Genes annotated directly (2):
- slc30a9 (solute carrier family 30 member 9): enables, ISS
- slc30a5 (solute carrier family 30 member 5): enables, ISS
